plp1
Homo sapiens, Harmonizome dataset GeneRIF Biological Term Annotations

proteolipid protein 1. This gene encodes a transmembrane proteolipid protein that is the predominant component of myelin. The encoded protein may play a role in the compaction, stabilization, and maintenance of myelin sheaths, as well as in oligodendrocyte development and axonal survival. Mutations in this gene cause Pelizaeus-Merzbacher disease and spastic paraplegia type 2. Alternatively splicing results in multiple transcript variants, including the DM20 splice variant. [provided by RefSeq, Feb 2015] (NCBI Entrez Gene Database, 5354)

Set type: biological term
Association: gene-biological term associations from literature-supported statements describing functions of genes
Measurement: association by literature curation

Genes (2):
- GJC2 (gap junction protein gamma 2)
- PLP1 (proteolipid protein 1)
